# myeloid dendritic cell activation involved in immune response

Organism: Sus scrofa
Source: Gene Ontology annotations
Aspect: biological process
Evidence codes: IEA electronic annotation

The change in morphology and behavior of a myeloid dendritic cell resulting from exposure to a cytokine, chemokine, cellular ligand, or soluble factor, leading to the initiation or perpetuation of an immune response.

Genes annotated directly (1):
- SLAMF1 (signaling lymphocytic activation molecule family member 1): involved in, IEA

Identifier: GO:0002277
Parent terms: is a myeloid dendritic cell activation; is a myeloid cell activation involved in immune response
